Organism: Homo sapiens
Source: miEAA, miRWalk GO mature

microRNAs (9):
hsa-miR-940, hsa-miR-182-5p, hsa-miR-766-3p, hsa-miR-19b-3p, hsa-miR-103a-3p, hsa-miR-197-3p, hsa-miR-20a-5p, hsa-miR-130b-3p, hsa-miR-484

microRNA set: GO0006893 golgi to plasma membrane transport
